# ZNF768 (zinc finger protein 768)

Organism: Homo sapiens
Source: ChEA3 tissue library, muscle
Content: genes co-expressed with the factor in samples of this tissue

Co-expressed genes (300):
HIRIP3, ZNF703, FUZ, PYCR2, USP21, TAFAZZIN, DUS1L, UBL4A, FASTK, RSAD1, NDUFV1, MRPL38, ATG4D, SLC25A11, SMOC1, RPUSD3, CPTP, MESP1, TRAP1, MDH2, ECI1, HOXA10, PAQR4, DENND4B, MAP3K10,
SLC37A4, MED24, VPS4A, TMEM201, MACROD1, RPP25L, CHCHD10, NDUFS2, PGP, PMF1, MAF1, REPIN1, ATP5F1D, PELP1, UCK1, NUDT8, SIRT3, DVL1, ZNF672, THAP7, MRPL16, USF2, GOT2, SLC6A8, ULK3,
ZNF784, THEM6, SDR39U1, C6orf136, RILP, NDUFS8, METTL25B, ACADS, HSF1, ENDOG, DBNDD2, TMEM143, PANK4, FXYD1, SPSB3, PTGES2, HTATSF1, ATPAF1, UBAC1, CLUH, GRK2, SNRNP25, TIMM44, CYC1, RNF10,
COX6A2, NT5M, CLYBL, MRPS24, DMTN, RMND5B, MAP2K7, ACADVL, UBQLN4, SCN1B, WDR62, NDUFS3, UBL7, EEFSEC, MRPL12, NOL3, ESRRA, LTAP1, ACO2, COX5A, NDUFB10, AURKAIP1, PLPP7, NLRX1, FOXO4,
FRS3, STK25, DHRS11, ECSIT, CTDNEP1, PPM1J, CEBPG, VARS2, DCXR, ASB10, LRRC20, GAMT, IMMT, TMUB1, FOXRED1, ZNF524, MECR, RNF220, USP19, DEXI, EEF1A2, SDHA, DHPS, TBX1, CELSR2,
HDAC11, PREB, ARAF, LRRC14B, HADH, ZNF358, SH2B2, MRPS18B, MRPL34, LDHD, TACO1, MCRIP2, PWWP2B, ALG1L1P, MPND, UQCRC1, GARIN5A, PEX5, PERM1, IDH3B, LMO1, ST3GAL3, BAG1, PPP1R1A, GTPBP6,
DNAJA3, ENSA, KLHDC3, CHCHD4, FAM50B, ZNF865, ZNF511, COQ9, ERAL1, FAHD2B, CRAT, NDUFB11, PTP4A3, BTBD6, HSD17B8, FBXW4, CUEDC2, HAGH, SAMM50, DBNDD1, IMPA2, HDHD5, MOB2, CCDC28B, IDH2,
SBK1, CNKSR1, TECR, ASB13, TAB1, ZNF76, DYNLL2, ELP5, PROB1, FBRSL1, CACNG6, AIMP2, TOMM40L, MTARC2, S100A1, ORAI1, TMEM11, MRPL2, PMVK, PLAAT1, PDK2, SLC2A4RG, ADSS1, TCF15, MRM3,
SHMT1, ASB12, DUSP26, UCKL1, KCTD2, ZNF853, TLE2, MAPK12, ALKBH5, PGAM2, COX8A, UQCRFS1, FAHD2A, VAMP2, LBX1, FITM1, ACAD8, HOXC9, TARS2, IFRD2, NEURL1, SMDT1, TIMM17B, GPT, UNG,
TMEM52, CCHCR1, WDTC1, ARX, FHOD1, GOT1, CA2, RITA1, TCAP, CS, STK11, PRICKLE3, STARD10, SLC35A4, FLT4, HEXD, KCNJ12, TUFM, ILRUN, MVB12B, DCAF11, IPO13, CFAP46, BORCS6, TMEM94,
PICK1, ECH1, ALAS1, AKAP1, ALKBH7, CARM1, GSTM4, PRSS56, STBD1, GPKOW, MRPL41, CBX7, ANKRD9, SLC29A2, KCNA7, LSM10, CCDC69, MYADML2, PPP1R3F, HAX1, DGAT1, RNF157, APEH, ALDH5A1, TUSC2,
MIEF2, THAP11, C19orf47, DYRK1B, ATP5MC2, DECR2, GTPBP3, POLL, TADA2B, RXRA, ACTR1B, IDH3G, ALDOA, NSUN5, FO538757.1, FXR2, DGCR6L, NDUFA8, HEXIM2, NTF4, SCN4B, KLHL38, MIB2, RPIA, NECAB3
